# germinal

Organism: Homo sapiens
Source: Harmonizome dataset GeneRIF Biological Term Annotations
Set type: biological term
Association: gene-biological term associations from literature-supported statements describing functions of genes
Measurement: association by literature curation

Genes (110):
PTPRC CNR2 MCM3AP SYK IGF2BP3 FOXP1 CD320 CXCR3 HOXB7 IFNA2 TLR2 LMNA IRF8 SMURF2 CX3CL1 PDCD1 ABCC8 CDKN2A DAZ1 DMPK TP53 CXCL13 STK24 CD9 CXCR4
TRAF6 STK26 GBX1 CRTC2 CD27 NUGGC AICDA RGS1 SQSTM1 BTLA H19 OTX1 KCNQ1OT1 FOXM1 MME IL24 PDE3A ZBTB17 CX3CR1 CDK9 DMD NBN PPP2R3C EZH2 ACE
FCGR2B CD40 CLEC17A KDSR RGS13 BCL2 PHOX2B CXCR5 CDC6 PABPC1L PDGFRB NEWENTRY IFNG CETP TNFSF13B IL4 SGO1 CD40LG PRDM1 LMO2 MYC HRH1 PTEN GNA13 BCL6
MAPK8 IL2RA CFLAR PDCD10 IL21 STK25 TNFRSF14 CD5 MYB WNT5A FDCSP PDGFD SERPINA9 MAP4K2 TNFRSF13C TOP2A ATM STK11 HOXA7 IL10 SOCS3 IL15 SOX5 CAMP CIITA
CSPG4 TCL1A JAG1 CCNT1 DDR1 GCSAM METAP2 TLR5 HRH2 IRF4
